# regulation of Cdc42 protein signal transduction

Organism: Gallus gallus
Source: Gene Ontology annotations
Aspect: biological process
Evidence codes: IBA biological aspect of ancestor; IEA electronic annotation

Any process that modulates the frequency, rate or extent of Cdc42 protein signal transduction.

Genes annotated directly (1):
- ARHGEF16 (Rho guanine nucleotide exchange factor 16): involved in, IBA; IEA

Genes annotated directly: involved in, IEA (5):
APOA1 ABL1 NRP1 ABCA1 TAX1BP3

Identifier: GO:0032489
Parent terms: is a regulation of Rho protein signal transduction
Regulates: regulates Cdc42 protein signal transduction
